Organism: Sus scrofa
Source: Gene Ontology annotations
Aspect: molecular function
Evidence codes: IEA electronic annotation

Genes annotated directly (1):
- CYP24A1 (cytochrome P450 family 24 subfamily A member 1): enables, IEA

GO term: 1-alpha,25-dihydroxyvitamin D3 23-hydroxylase activity
Catatlysis of the reaction: calcitriol + 2 H+ + O2 + 2 reduced [adrenodoxin] = 1alpha,23S,25-trihydroxycholecalciferol + H2O + 2 oxidized [adrenodoxin].
Identifier: GO:0062181
Parent terms: is a vitamin D 23-hydroxylase activity
